CHRNE (Homo sapiens): relations recorded in curated interaction databases

CHRNE interacts with CHRNA1 (BioGRID/HPRD) [PMID 1712080]; CNNM1 (BioGRID) [PMID 33961781]; CYB5R1 (BioGRID) [PMID 33961781]; DAG1 (BioGRID) [PMID 33961781]; DIPK1A (BioGRID) [PMID 33961781]; ICAM4 (BioGRID) [PMID 33961781]; ITGA6 (BioGRID) [PMID 33961781]; ITPRIP (BioGRID) [PMID 33961781]; LRP12 (BioGRID) [PMID 33961781]; LTBP1 (BioGRID) [PMID 33961781]; NMU (BioGRID) [PMID 33961781]; NXPE3 (BioGRID) [PMID 33961781]; PODXL (BioGRID) [PMID 33961781]; POMT2 (BioGRID) [PMID 33961781]; PXYLP1 (BioGRID) [PMID 33961781]; RBM3 (BioGRID) [PMID 26472337]; SEC11C (BioGRID) [PMID 33961781]; SGCB (BioGRID) [PMID 33961781]; SPPL2B (BioGRID) [PMID 33961781]; ST3GAL4 (BioGRID) [PMID 33961781]; TMEM131 (BioGRID) [PMID 33961781]; TMEM219 (BioGRID) [PMID 33961781]; TMEM30A (BioGRID) [PMID 33961781]; TMEM59L (BioGRID) [PMID 33961781]; TMUB2 (BioGRID) [PMID 33961781].
CHRNE interacts with TPST2 (BioGRID) [PMID 33961781]; TTC17 (BioGRID) [PMID 33961781]; TUSC3 (BioGRID) [PMID 33961781]; UGT3A2 (BioGRID) [PMID 33961781].